Organism: Rattus norvegicus
Source: Gene Ontology annotations
Aspect: molecular function
Evidence codes: IDA direct assay; IEA electronic annotation; ISO sequence orthology; ISS sequence or structural similarity; TAS traceable author statement

Genes annotated directly (2):
- Igf1r: enables, TAS PMID:11572795; IDA PMID:16909201; ISS; IEA; 1 more
- Igf2r: enables, TAS PMID:12596253

GO term: insulin-like growth factor receptor activity
Combining with insulin-like growth factor receptor ligand and transmitting the signal across the plasma membrane to initiate a change in cell activity.
Identifier: GO:0005010
Synonyms: IGF receptor activity; IGF-activated receptor activity; insulin-like growth factor-activated receptor activity
Parent terms: is a transmembrane receptor protein tyrosine kinase activity
